Microspike
Homo sapiens, Enrichr library Jensen COMPARTMENTS

Set type: proteins located in a subcellular compartment
Resource: http://compartments.jensenlab.org/

Genes (108):
ABI1 ABL1 AKT1 ARHGEF17 ARHGEF25 ARHGEF3 ARPC1A B3GAT2 BAIAP2 BASP1 CCL19 CDC42 CDC42BPA CDC42EP4 CFAP126 CHN1 CLNS1A CRK CSPG4 DBN1 DNM2 DOK2 EDNRA EPB41 EVL
EZR F7 FAT1 FGD1 FGD3 FGD4 FRS2 FSCN1 FSCN3 GAP43 GRB2 ICOSLG IGF1R IGSF8 IQGAP1 ITGB5 KLHL2 KNG1 LCP1 LGALS8 LIM2 MARCKS MCF2 MEG8 MKLN1
MRAS MSN MTSS1 MYO1B MYOC NGF NRBP1 OTUD7B PACSIN2 PAK3 PALM PDC PFN1 PLAUR PLEK PLS3 PRKCA PTGFRN PXN RAC1 RAC2 RALGPS2 RAP1GAP RAPGEF1 RASD1
RASGRF1 RBMY1A1 RDX RFX1 RHOA RHOC RHOG RPS6KA6 SDC2 SDC3 SHC1 SLC8A2 SLC8A3 SRC THBS1 THBS4 TIAM1 TRIP10 TUBB4A VASP VAV1 VAV2 VAV3 VCL VEGFD
VTN WAS WASF1 WASF2 WASF3 WASL ZAP70 ZNF654
